Organism: Homo sapiens
Source: Harmonizome
Sets of genes/proteins extracted from pathway figures in research publications using optical character recognition, updated for 2024

PMC10914313__F7: ABCG2, CD36, TF
  The mechanism by which ARM promotes chemoresistance via PPARG/ABCG2 pathway (Pathway Figure Optical Character Recognition, )
PMC2855646__F7: POMGNT1, POMT1, POMT2
  Summary of biosynthetic pathway for O-mannosyl glycans on A dystroglycan in mammals (Pathway Figure Optical Character Recognition, )
PMC10453069__F1: ATM, BRAF, KRAS, MYC, TP53
  Clonal evolution of plasma cell dyscrasias (Pathway Figure Optical Character Recognition, )
PMC2531163__F3: APC, CTNNB1, MYC, SMO, SUFU
  Developmental signaling pathways (Pathway Figure Optical Character Recognition, )
PMC1383660__F6: CEBPA, NPY, PDE3B, RHOA, STAT3
  Intracellular signalling pathways activated by leptin (Pathway Figure Optical Character Recognition, )
PMC140192__F7: EGFR, NODAL, SMAD2, SMAD4
  Epidermal growth factor signaling via Ras controls the Smad transcriptional co-repressor TGIF (Pathway Figure Optical Character Recognition, )
PMC11083695__F1: FOXF1, HOXD8, SMO, SUFU
  Canonical hedgehog signaling pathway acts after the hedgehog (HH) ligands join the Patched-1 (PTCH-1) to release Smoothened (SMO) and enhance the translocation of glioma-associated oncogene (GLI) into the nucleus (Pathway Figure Optical Character Recognition, )
PMC10382948__F1: CYP27A1, CYP7A1, CYP7B1, CYP8B1
  Hylemon-Björkhem pathway of bile acid 7-dehydroxylation: history, biochemistry, and microbiology (Pathway Figure Optical Character Recognition, )
PMC10275075__F5: FIGN, FLI1
  Population response of intestinal microbiota to acute Vibrio alginolyticus infection in half-smooth tongue sole (Cynoglossus semilaevis) (Pathway Figure Optical Character Recognition, )
PMC10838672__F6: GLI2, GLI3, KIF7, PTCH1, SMO, SUFU
  Smo‐driven canonical Hh signaling pathway and targeted inhibitors (Pathway Figure Optical Character Recognition, )
PMC2677410__F2: MTOR, PML, PTEN, RHEB, TSC1, TSC2
  Novel signaling network as a critical rheostat for the biology and maintenance of the normal stem cell and the cancer-initiating cell (Pathway Figure Optical Character Recognition, )
PMC2234347__F2: EDEM2, EDEM3, OS9
  CNX/CRT cycle (Pathway Figure Optical Character Recognition, )
PMC2934865__F2: FADD, MYD88, TRADD, TRAF6
  Hypothetical model for SUMO regulation in NFKB pathway (Pathway Figure Optical Character Recognition, )
PMC2935989__F3: CDK1, CDK2, FOXM1, GRK2, PIN1, SMO
  GRK2 interactome involved in the modulation of cell cycle progression (Pathway Figure Optical Character Recognition, )
PMC2671631__F1: ASL, NAGK, NAGS
  The L-arginine biosynthetic pathway and its association to proline and polyamine biosynthesis (Pathway Figure Optical Character Recognition, )
PMC2064670__F5: BID, FADD, FAS
  Model integrating calcium mobilization into the Fas signaling pathway (Pathway Figure Optical Character Recognition, )
PMC166813__F1: SLN
  The GA biosynthetic pathway in pea (Pathway Figure Optical Character Recognition, )
PMC1201361__F6: AMT, FAAH, TRPV1
  Anandamide as an intracellular messenger inducing Ca2+ influx via TRPV1 (Pathway Figure Optical Character Recognition, )
PMC2936760__F5: CD36, MKKS, PDK1
  Signaling pathways described in ARPE19 cells (Pathway Figure Optical Character Recognition, )
PMC10378342__F2: IL18, IL1B, NLRP3, TRAF5
  Intravenous Immunoglobulin in Kawasaki Disease—Evolution and Pathogenic Mechanisms (Pathway Figure Optical Character Recognition, )
PMC10239259__F2: IRS1, KLF15, MTOR, SAMD3, WWP1
  Association Between Sarcopenia and Diabetes: From Pathophysiology Mechanism to Therapeutic Strategy (Pathway Figure Optical Character Recognition, )
PMC10034056__F2: NFATC1, TRAF6
  Effect of Bifidobacterium on osteoclasts: TNFA/NFKB inflammatory signal pathway-mediated mechanism (Pathway Figure Optical Character Recognition, )
PMC1664664__F2: FRS2, GRB2, JUN, RHO
  Neurotrophin signalling (Pathway Figure Optical Character Recognition, )
PMC1948012__F10: MTOR, PDK1, PTEN, RHEB, TSC1, TSC2
  Action for AICAR in human leukemia ALL cells (Pathway Figure Optical Character Recognition, )
PMC10138908__F7: ENO1, G6PD, HK1, PGK1
  Which OBHS remodels abnormal glycometabolism, referring the experiment results (Pathway Figure Optical Character Recognition, )
PMC3098671__F2: ATF4, ATF6, CHP1, EIF2A, XBP1
  Endoplasmic-Reticulum Calcium Depletion and Disease (Pathway Figure Optical Character Recognition, )
PMC2202913__F1: AGRP, ARC, POMC
  Control of Food Intake by the Hypothalamic Leptin-Melanocortin PathwayThe hypothalamus receives and integrates neural, metabolic, and hormonal signals to regulate energy homeostasis (Pathway Figure Optical Character Recognition, )
PMC3147301__F3: IL33, MYD88, NLRP3, TH
  Towards an understanding of the adjuvant action of aluminium (Pathway Figure Optical Character Recognition, )
PMC2442829__F2: EGFR, MDM2, MTOR
  Targeting the PI3K/Akt/mTOR pathway: effective combinations and clinical considerations (Pathway Figure Optical Character Recognition, )
PMC2435278__F2: FADD, MYD88, TH, TUB
  The Aedes aegypti Toll Pathway Controls Dengue Virus Infection (Pathway Figure Optical Character Recognition, )

Collection: PFOCR Pathway Figure Associations 2024
